Organism: Homo sapiens
Source: miEAA, GO Annotations indirect mature

microRNAs (673):
hsa-miR-600 hsa-miR-105-5p hsa-miR-3689b-3p hsa-miR-1276 hsa-miR-6833-5p hsa-miR-130b-3p hsa-miR-6807-5p hsa-miR-6769a-3p hsa-miR-21-5p hsa-miR-6742-3p hsa-miR-6837-3p hsa-miR-570-5p hsa-miR-96-5p hsa-miR-510-3p hsa-miR-520g-5p hsa-miR-3926 hsa-miR-665 hsa-miR-548bb-5p hsa-miR-4460 hsa-miR-103a-2-5p hsa-miR-143-3p hsa-miR-615-3p hsa-miR-374b-5p hsa-miR-375-3p hsa-miR-1915-5p
hsa-let-7e-5p hsa-miR-1251-5p hsa-miR-6867-5p hsa-miR-559 hsa-miR-4774-3p hsa-miR-197-3p hsa-miR-5580-3p hsa-miR-4768-5p hsa-miR-7107-5p hsa-miR-101-5p hsa-miR-2277-3p hsa-miR-29c-3p hsa-miR-4685-5p hsa-miR-640 hsa-miR-9-5p hsa-miR-340-3p hsa-miR-3928-3p hsa-miR-29a-3p hsa-miR-107 hsa-miR-495-3p hsa-miR-145-5p hsa-miR-30a-5p hsa-miR-3912-3p hsa-miR-6770-5p hsa-miR-449a
hsa-miR-1285-3p hsa-miR-106b-5p hsa-miR-548am-5p hsa-miR-3689d hsa-miR-6882-5p hsa-miR-4738-3p hsa-miR-548d-3p hsa-miR-766-3p hsa-miR-548y hsa-miR-125a-5p hsa-miR-664b-3p hsa-miR-4701-3p hsa-miR-8062 hsa-miR-648 hsa-miR-6828-3p hsa-miR-7151-3p hsa-miR-4429 hsa-miR-548aj-5p hsa-miR-3688-3p hsa-miR-542-3p hsa-miR-6718-5p hsa-miR-196b-5p hsa-miR-802 hsa-miR-30c-2-3p hsa-miR-520b-3p
hsa-miR-302a-3p hsa-miR-3202 hsa-miR-182-5p hsa-miR-302d-3p hsa-miR-661 hsa-miR-6851-5p hsa-miR-619-5p hsa-miR-6513-5p hsa-miR-5582-3p hsa-miR-3129-3p hsa-miR-526b-3p hsa-miR-302b-3p hsa-miR-4451 hsa-miR-148b-3p hsa-miR-4756-3p hsa-miR-548b-5p hsa-miR-5187-3p hsa-miR-578 hsa-miR-6798-5p hsa-miR-4663 hsa-miR-1321 hsa-miR-1-3p hsa-miR-335-5p hsa-miR-519b-5p hsa-miR-6508-3p
hsa-miR-499a-3p hsa-miR-3943 hsa-miR-6895-3p hsa-miR-505-5p hsa-miR-4270 hsa-miR-4307 hsa-miR-543 hsa-miR-219b-5p hsa-miR-146b-5p hsa-miR-425-5p hsa-miR-223-3p hsa-miR-122-3p hsa-miR-1267 hsa-miR-8082 hsa-miR-23b-3p hsa-miR-5190 hsa-miR-181a-5p hsa-miR-302e hsa-miR-410-5p hsa-miR-8067 hsa-miR-450a-5p hsa-miR-4668-5p hsa-miR-624-3p hsa-miR-5009-3p hsa-miR-27b-3p
hsa-miR-520d-3p hsa-miR-548ae-5p hsa-miR-6876-5p hsa-miR-4433a-3p hsa-miR-548av-5p hsa-miR-8054 hsa-let-7c-5p hsa-miR-548au-5p hsa-miR-6513-3p hsa-miR-378a-5p hsa-miR-3143 hsa-let-7f-5p hsa-miR-511-3p hsa-miR-6512-3p hsa-miR-4716-3p hsa-miR-6794-5p hsa-miR-4323 hsa-miR-1297 hsa-miR-4726-5p hsa-miR-592 hsa-miR-1236-3p hsa-miR-558 hsa-miR-548ao-3p hsa-miR-548z hsa-miR-7106-5p
hsa-miR-2681-3p hsa-let-7a-5p hsa-miR-7110-3p hsa-miR-6715b-5p hsa-miR-548h-3p hsa-miR-4465 hsa-miR-583 hsa-miR-17-5p hsa-miR-103a-3p hsa-miR-590-3p hsa-miR-6790-3p hsa-miR-128-3p hsa-miR-140-3p hsa-miR-3915 hsa-miR-490-5p hsa-miR-6831-5p hsa-miR-3678-5p hsa-miR-4722-5p hsa-miR-6884-5p hsa-miR-4768-3p hsa-miR-24-3p hsa-miR-4798-3p hsa-miR-576-5p hsa-miR-6501-5p hsa-miR-6071
hsa-miR-548j-5p hsa-miR-6825-5p hsa-miR-516a-3p hsa-miR-5189-5p hsa-miR-548ad-5p hsa-miR-548s hsa-miR-374a-5p hsa-miR-33a-3p hsa-let-7i-5p hsa-miR-548az-3p hsa-miR-548g-3p hsa-miR-376c-3p hsa-miR-4536-5p hsa-miR-367-5p hsa-miR-4712-3p hsa-miR-3163 hsa-miR-4423-3p hsa-miR-3664-5p hsa-miR-3661 hsa-miR-340-5p hsa-miR-539-5p hsa-miR-1250-3p hsa-miR-6799-5p hsa-miR-483-3p hsa-miR-548ba
hsa-miR-3978 hsa-miR-4284 hsa-miR-6751-3p hsa-miR-6743-5p hsa-miR-6783-5p hsa-miR-4729 hsa-miR-552-3p hsa-let-7g-3p hsa-miR-760 hsa-miR-4441 hsa-miR-519c-5p hsa-miR-186-3p hsa-miR-6729-5p hsa-miR-6797-5p hsa-miR-628-5p hsa-miR-520c-5p hsa-miR-1271-5p hsa-miR-493-3p hsa-miR-191-3p hsa-miR-6858-5p hsa-miR-4659b-3p hsa-miR-6758-5p hsa-miR-502-5p hsa-miR-383-3p hsa-miR-548x-3p
hsa-miR-6847-3p hsa-miR-6079 hsa-miR-92a-3p hsa-miR-138-2-3p hsa-miR-423-5p hsa-let-7d-5p hsa-miR-4789-3p hsa-miR-1185-5p hsa-miR-4509 hsa-miR-500a-5p hsa-miR-4744 hsa-miR-586 hsa-miR-320c hsa-miR-26b-5p hsa-miR-4458 hsa-miR-141-5p hsa-miR-3667-3p hsa-miR-4764-5p hsa-miR-6756-5p hsa-miR-1228-3p hsa-miR-4639-3p hsa-miR-382-5p hsa-miR-548d-5p hsa-miR-3121-3p hsa-miR-3175
hsa-let-7b-5p hsa-miR-155-5p hsa-miR-6873-5p hsa-miR-3187-5p hsa-miR-4447 hsa-miR-302c-3p hsa-miR-3942-3p hsa-miR-526a-5p hsa-miR-646 hsa-miR-6727-3p hsa-miR-203b-5p hsa-miR-6758-3p hsa-miR-373-3p hsa-miR-548h-5p hsa-miR-6738-3p hsa-miR-4665-5p hsa-miR-6717-5p hsa-miR-3613-3p hsa-miR-1234-3p hsa-miR-331-3p hsa-miR-744-3p hsa-miR-522-5p hsa-miR-6735-5p hsa-miR-486-3p hsa-miR-29b-3p
hsa-miR-644a hsa-miR-320d hsa-miR-548aj-3p hsa-miR-3689a-3p hsa-miR-5010-5p hsa-miR-487b-3p hsa-miR-494-3p hsa-miR-4753-3p hsa-miR-4802-5p hsa-miR-135b-3p hsa-miR-6833-3p hsa-miR-548ae-3p hsa-miR-203a-3p hsa-miR-106b-3p hsa-miR-6785-5p hsa-miR-7152-3p hsa-miR-23a-3p hsa-miR-4514 hsa-miR-4775 hsa-miR-4777-5p hsa-miR-5684 hsa-miR-190a-3p hsa-miR-4731-5p hsa-miR-203b-3p hsa-miR-4308
hsa-miR-4756-5p hsa-miR-3924 hsa-miR-4635 hsa-miR-6795-5p hsa-miR-548n hsa-miR-4516 hsa-miR-20b-5p hsa-miR-30c-1-3p hsa-miR-548g-5p hsa-miR-4257 hsa-miR-520h hsa-miR-454-5p hsa-miR-519d-3p hsa-miR-6741-5p hsa-miR-6870-5p hsa-miR-6745 hsa-miR-4714-5p hsa-miR-5092 hsa-miR-214-5p hsa-miR-6506-5p hsa-miR-6883-5p hsa-miR-146a-3p hsa-miR-595 hsa-miR-548aq-3p hsa-miR-195-5p
hsa-miR-218-5p hsa-miR-369-3p hsa-miR-769-3p hsa-miR-6747-3p hsa-miR-4252 hsa-miR-520g-3p hsa-miR-4534 hsa-miR-454-3p hsa-miR-4728-5p hsa-miR-499b-3p hsa-miR-149-3p hsa-miR-766-5p hsa-miR-4434 hsa-miR-485-5p hsa-miR-206 hsa-miR-323a-5p hsa-miR-1293 hsa-miR-4538 hsa-miR-4797-5p hsa-miR-656-3p hsa-miR-4766-5p hsa-miR-548c-5p hsa-miR-548ay-5p hsa-miR-7-5p hsa-miR-891b
hsa-miR-6837-5p hsa-miR-6515-3p hsa-miR-548a-3p hsa-miR-3667-5p hsa-miR-6853-5p hsa-miR-612 hsa-miR-4696 hsa-miR-320b hsa-miR-4711-3p hsa-miR-4453 hsa-miR-4652-3p hsa-miR-2355-5p hsa-miR-4752 hsa-miR-548f-5p hsa-miR-6721-5p hsa-miR-379-5p hsa-miR-21-3p hsa-miR-4632-5p hsa-miR-512-3p hsa-miR-181d-5p hsa-miR-548ak hsa-miR-4692 hsa-miR-8071 hsa-miR-202-3p hsa-miR-34c-5p
hsa-miR-1224-5p hsa-miR-6780a-5p hsa-miR-6806-5p hsa-miR-3665 hsa-miR-548aw hsa-miR-548as-5p hsa-miR-548c-3p hsa-miR-6841-3p hsa-miR-4671-3p hsa-miR-8485 hsa-miR-6860 hsa-miR-5692b hsa-miR-495-5p hsa-miR-1262 hsa-miR-548ac hsa-miR-7850-5p hsa-miR-1273h-5p hsa-miR-625-3p hsa-miR-142-5p hsa-miR-450b-5p hsa-miR-3122 hsa-miR-548i hsa-miR-4704-5p hsa-miR-548ah-3p hsa-miR-4295
hsa-miR-6827-3p hsa-miR-20a-5p hsa-miR-1468-3p hsa-miR-342-5p hsa-miR-215-5p hsa-miR-519a-5p hsa-miR-1208 hsa-miR-1307-3p hsa-miR-5093 hsa-miR-3123 hsa-miR-17-3p hsa-miR-130b-5p hsa-miR-149-5p hsa-miR-765 hsa-miR-208a-5p hsa-miR-193b-3p hsa-miR-106a-5p hsa-miR-6736-5p hsa-miR-3929 hsa-miR-450a-1-3p hsa-miR-6778-3p hsa-miR-3680-3p hsa-miR-1976 hsa-miR-26a-5p hsa-miR-5089-5p
hsa-miR-4292 hsa-miR-3529-5p hsa-miR-5011-5p hsa-miR-6754-5p hsa-miR-196a-3p hsa-miR-6077 hsa-miR-6500-5p hsa-miR-3679-5p hsa-miR-548w hsa-miR-6880-5p hsa-miR-154-3p hsa-miR-4502 hsa-miR-5589-3p hsa-miR-202-5p hsa-miR-6874-5p hsa-miR-4736 hsa-miR-6818-3p hsa-miR-4742-3p hsa-miR-6777-3p hsa-miR-4659a-3p hsa-miR-544a hsa-miR-186-5p hsa-miR-548f-3p hsa-miR-520a-3p hsa-miR-181a-2-3p
hsa-miR-5698 hsa-miR-518e-5p hsa-miR-548bb-3p hsa-miR-6504-3p hsa-miR-19b-3p hsa-miR-4762-3p hsa-miR-1249-5p hsa-miR-593-3p hsa-miR-93-5p hsa-miR-1324 hsa-miR-4778-3p hsa-miR-6849-3p hsa-miR-3913-5p hsa-miR-6720-5p hsa-miR-548am-3p hsa-miR-25-3p hsa-miR-7703 hsa-miR-6856-5p hsa-miR-6734-3p hsa-miR-520f-3p hsa-miR-3126-5p hsa-miR-520c-3p hsa-miR-29b-2-5p hsa-miR-4476 hsa-miR-4478
hsa-miR-548ap-5p hsa-miR-876-3p hsa-miR-183-3p hsa-let-7g-5p hsa-miR-6894-5p hsa-miR-324-3p hsa-miR-4640-5p hsa-miR-505-3p hsa-miR-4259 hsa-miR-548x-5p hsa-miR-122b-3p hsa-miR-5590-3p hsa-miR-548ag hsa-miR-518a-5p hsa-miR-1247-3p hsa-miR-3605-5p hsa-let-7c-3p hsa-miR-3165 hsa-miR-520e-3p hsa-miR-181c-5p hsa-miR-630 hsa-miR-548e-3p hsa-miR-2278 hsa-miR-6875-5p hsa-miR-642b-3p
hsa-miR-4688 hsa-miR-6509-3p hsa-miR-433-3p hsa-miR-4662a-3p hsa-miR-4269 hsa-miR-4525 hsa-miR-7111-5p hsa-miR-7847-3p hsa-miR-6887-5p hsa-miR-605-5p hsa-miR-3155a hsa-miR-6873-3p hsa-miR-642a-3p hsa-miR-5696 hsa-miR-323b-5p hsa-miR-939-3p hsa-miR-1245a hsa-miR-4708-5p hsa-miR-518d-5p hsa-miR-6760-5p hsa-miR-548k hsa-miR-4723-5p hsa-miR-412-3p hsa-miR-4286 hsa-miR-6776-5p
hsa-miR-4649-5p hsa-miR-3689c hsa-miR-7158-3p hsa-miR-6821-3p hsa-miR-4500 hsa-miR-363-5p hsa-miR-5692c hsa-miR-4743-3p hsa-miR-4633-3p hsa-miR-7977 hsa-miR-4698 hsa-miR-449b-5p hsa-miR-130a-3p hsa-miR-4311 hsa-miR-4694-3p hsa-miR-523-5p hsa-miR-153-5p hsa-miR-1229-3p hsa-miR-7843-5p hsa-miR-4533 hsa-miR-6514-3p hsa-miR-1275 hsa-miR-5010-3p hsa-miR-6792-5p hsa-miR-550a-3p
hsa-miR-1183 hsa-miR-192-5p hsa-miR-96-3p hsa-miR-6508-5p hsa-miR-5703 hsa-miR-548j-3p hsa-miR-4680-3p hsa-miR-3190-5p hsa-miR-19a-3p hsa-miR-548ab hsa-miR-548o-5p hsa-miR-1277-5p hsa-miR-34a-5p hsa-miR-140-5p hsa-miR-501-5p hsa-miR-6793-3p hsa-miR-3152-5p hsa-miR-4760-3p hsa-miR-548au-3p hsa-miR-301a-3p hsa-miR-3148 hsa-miR-4742-5p hsa-miR-7845-5p hsa-miR-5589-5p hsa-miR-409-3p
hsa-miR-4793-3p hsa-miR-6847-5p hsa-miR-372-3p hsa-miR-4472 hsa-miR-3658 hsa-miR-7154-3p hsa-miR-4638-5p hsa-miR-4689 hsa-miR-1287-3p hsa-miR-4686 hsa-miR-6083 hsa-miR-1199-5p hsa-miR-4710 hsa-miR-625-5p hsa-miR-526b-5p hsa-miR-4438 hsa-miR-548aq-5p hsa-miR-4739 hsa-miR-548ar-3p hsa-miR-23a-5p hsa-miR-4423-5p hsa-miR-494-5p hsa-miR-146a-5p hsa-miR-6817-3p hsa-miR-98-5p
hsa-miR-1305 hsa-miR-181b-2-3p hsa-miR-92a-2-5p hsa-miR-3927-3p hsa-miR-548ai hsa-miR-16-5p hsa-miR-6811-3p hsa-miR-484 hsa-miR-6731-3p hsa-miR-6754-3p hsa-miR-4784 hsa-miR-7113-5p hsa-miR-4436b-3p hsa-miR-548l hsa-miR-181b-5p hsa-miR-942-5p hsa-miR-22-3p hsa-miR-4483 hsa-miR-548ar-5p hsa-miR-518f-5p hsa-miR-6779-5p hsa-miR-4262 hsa-miR-5680 hsa-miR-877-3p hsa-miR-208b-5p
hsa-miR-382-3p hsa-miR-557 hsa-miR-129-5p hsa-miR-6791-5p hsa-miR-142-3p hsa-miR-4427 hsa-miR-4693-5p hsa-miR-507 hsa-miR-6879-5p hsa-miR-4709-5p hsa-miR-125a-3p hsa-miR-1251-3p hsa-miR-3155b hsa-miR-6794-3p hsa-miR-5583-5p hsa-miR-301b-3p hsa-miR-3976 hsa-miR-887-5p hsa-miR-8085 hsa-miR-320a-3p hsa-miR-214-3p hsa-miR-150-5p hsa-miR-200c-5p hsa-miR-4735-5p hsa-miR-1265
hsa-miR-337-3p hsa-miR-6731-5p hsa-miR-3150b-3p hsa-miR-653-5p hsa-miR-296-3p hsa-miR-548a-5p hsa-miR-508-5p hsa-miR-124-3p hsa-miR-664a-3p hsa-miR-4279 hsa-miR-4639-5p hsa-miR-6788-5p hsa-miR-4452 hsa-miR-154-5p hsa-miR-4722-3p hsa-miR-6766-5p hsa-miR-3666 hsa-miR-30b-3p hsa-miR-448 hsa-miR-196a-5p hsa-miR-579-3p hsa-miR-631 hsa-miR-6165

microRNA set: cellular response to type II interferon (GO:0071346)
